Salivary Gland-basal Cell
Homo sapiens, Enrichr library Tabula Sapiens

Set type: marker genes of a cell type
Resource: https://tabula-sapiens-portal.ds.czbiohub.org/

Genes (100):
RPS29 DEFB1 RPL5 RPL19 RPL7A RPS5 EIF1 MT-CO2 RPS13 RPSA RPL37 GAPDH RPL34 MT-ATP6 RPL28 RPS23 B2M ACTG1 RPS28 KRT7 PTMA KRT17 RPS4X RPL3 MT-ND2
RPL23A MT-ND5 RPL32 WFDC2 RPL8 RPL18 MT-ND4 RPS2 RPS15 CLU RPL9 RPL11 RPL27A H3-3B RPS19 RPL21 S100A11 RPL7 MT-CO3 SLPI HSP90AB1 RPS8 EEF1A1 FOSB RPS14
HSP90AA1 RPS18 RPS3A RPL18A MT-ND1 RPS3 RPL10A FAU RPL15 RACK1 NACA UBA52 LCN2 TMSB10 JUN RPL39 RPL12 RPL37A KRT19 RPS9 MT-CO1 FTL RPL6 MT-ND3 RPLP2
RPS27A MT-CYB RPL41 RPS7 RPL13A RPL35A TACSTD2 S100A6 RPS16 RPS15A RPS11 RPS27 RPL36 RPL29 FOS RPLP1 RPL14 TPT1 RPS24 RPLP0 RPS20 RPS6 RPL30 RPS21 FTH1
